GO term: kinetochore adaptor activity
Species: Rattus norvegicus
Database: Gene Ontology annotations
Description: The binding activity of a protein that brings the kinetochore and another molecule into contact, permitting those molecules to function in a coordinated way.
Identifier: GO:0140483
Parent terms: is a protein-macromolecule adaptor activity
Aspect: molecular function
Evidence codes: IBA biological aspect of ancestor; IEA electronic annotation; ISO sequence orthology

Genes annotated directly (2):
- Zw10 (zw10 kinetochore protein): enables, IBA
- Ndc80 (NDC80 kinetochore complex component): enables, IEA; ISO
